Organism: Schizosaccharomyces pombe
Source: PomBase single-locus phenotype annotations

Genes whose perturbation gives this phenotype (11):
- omt3 (ncRNA): omt3+ (wild_type, Overexpression, cell growth assay) PMID:34984977
- prl46 (Schizosaccharomyces specific protein): prl46+ (wild_type, Overexpression, cell growth assay) PMID:34984977
- prl59 (ncRNA): prl59+ (wild_type, Overexpression, cell growth assay) PMID:34984977
- SPOM_SPNCRNA.1064 (ncRNA): SPNCRNA.1064+ (wild_type, Overexpression, cell growth assay) PMID:34984977
- SPOM_SPNCRNA.1073 (ncRNA): SPNCRNA.1073+ (wild_type, Overexpression, cell growth assay) PMID:34984977
- SPOM_SPNCRNA.1097 (ncRNA): SPNCRNA.1097+ (wild_type, Overexpression, cell growth assay) PMID:34984977
- SPOM_SPNCRNA.1415 (ncRNA): SPNCRNA.1415+ (wild_type, Overexpression, cell growth assay) PMID:34984977
- SPOM_SPNCRNA.187 (ncRNA): SPNCRNA.187+ (wild_type, Overexpression, cell growth assay) PMID:34984977
- SPOM_SPNCRNA.242 (ncRNA): SPNCRNA.242+ (wild_type, Overexpression, cell growth assay) PMID:34984977
- SPOM_SPNCRNA.30 (ncRNA): SPNCRNA.30+ (wild_type, Overexpression, cell growth assay) PMID:34984977
- SPOM_SPNCRNA.400 (ncRNA): SPNCRNA.400+ (wild_type, Overexpression, cell growth assay) PMID:34984977

Phenotype: increased cell population growth on cysteine nitrogen source
A vegetative cell population phenotype in which cell growth is increased relative to normal in a medium containing cysteine as the nitrogen source.
Identifier: FYPO:0009024
Synonyms: increased vegetative cell growth on cysteine nitrogen source
Parent terms: is a increased vegetative cell population growth
